Organism: Candida tropicalis MYA-3404
Source: Gene Ontology annotations
Aspect: molecular function
Evidence codes: IEA electronic annotation

Genes annotated directly (1):
- GAL102 (Gal102p): enables, IEA

GO term: dTDP-glucose 4,6-dehydratase activity
Catalysis of the reaction: dTDP-glucose = dTDP-4-dehydro-6-deoxy-alpha-D-glucose + H2O.
Identifier: GO:0008460
Parent terms: is a hydro-lyase activity
